Set: respiratory syncytial virus infections
Species: Homo sapiens
Database: Harmonizome dataset GAD Gene-Disease Associations
Set type: disease
Association: gene-disease associations curated from genetic association studies
Measurement: genetic association by data aggregation from genome-wide association and other genetic association studies

Genes (18):
ISG15, TLR2, TLR5, TLR3, TLR1, TLR9, IL18, TLR10, SFTPD, TLR6, IFNAR1, TLR4, IFI27, IFNG, SFTPA1, IFNA5, IFNGR1, IFI44
